Relations of Homo sapiens BNIP2 in curated interaction databases, through Pathway Commons

BNIP2 interacts with ABHD4 (IntAct/BioGRID) [PMID 32296183]; AGPAT3 (IntAct/BioGRID) [PMID 32296183]; APOBEC3B (IntAct/BioGRID) [PMID 32296183]; ARHGAP1 (BIND/IntAct/BioGRID/HPRD) [PMID 10551883, 10954711, 11741952, 15652341, 29997244]; ARHGAP8 (BIND/HPRD) [PMID 12944407]; ATG16L1 (BioGRID) [PMID 37689310]; ATG9A (BioGRID) [PMID 34369648]; BCL2 (IntAct/BioGRID/HPRD) [PMID 7954800, 10381623, 12901880]; BNIP3 (IntAct/BioGRID) [PMID 32296183]; BNIP3L (IntAct) [PMID 10381623]; BNIP5 (IntAct/BioGRID) [PMID 32296183]; BNIPL (BIND/BioGRID/HPRD) [PMID 11741952, 12901880]; CDC42 (BIND/BioGRID/HPRD) [PMID 10551883, 10799524, 10954711, 15652341]; CHODL (IntAct/BioGRID) [PMID 32296183]; CPLX4 (IntAct/BioGRID) [PMID 32296183]; CREB3 (IntAct/BioGRID/HPRD) [PMID 16189514]; CYB5R3 (IntAct/BioGRID) [PMID 32296183]; DESI2 (IntAct/BioGRID) [PMID 32296183]; DGAT2L6 (IntAct/BioGRID) [PMID 32296183]; DHRS1 (IntAct/BioGRID) [PMID 32296183]; DKC1 (BIND) [PMID 10551883, 10799524, 10954711, 15652341]; EI24 (IntAct/BioGRID) [PMID 32296183]; ERLIN1 (IntAct/BioGRID) [PMID 32296183]; FAHD1 (IntAct/BioGRID) [PMID 32296183]; FAM209A (IntAct/BioGRID) [PMID 32296183].
BNIP2 interacts with FAM3C (IntAct/BioGRID) [PMID 32296183]; FAS (BioGRID) [PMID 34917906]; FATE1 (IntAct/BioGRID) [PMID 25416956, 32296183]; FGFR1 (BIND/BioGRID/HPRD) [PMID 10551883]; FRK (IntAct/BioGRID) [PMID 21516116, 25416956, 31515488, 32296183]; GORAB (IntAct/BioGRID) [PMID 32296183]; GPR152 (IntAct/BioGRID) [PMID 32296183]; GPX8 (IntAct/BioGRID) [PMID 32296183]; GRAMD2A (IntAct/BioGRID) [PMID 32296183]; GSC2 (IntAct/BioGRID) [PMID 32296183]; HEXB (BioGRID) [PMID 22863883]; HSPA1A (IntAct/BioGRID) [PMID 23414517]; HSPA1B (IntAct/BioGRID) [PMID 23414517]; HSPA7 (BioGRID) [PMID 23414517]; ITGB1 (BIND) [PMID 10551883]; KCNK5 (IntAct/BioGRID) [PMID 32296183]; KLC1 (IntAct/BioGRID) [PMID 25416956, 32296183]; LAMTOR1 (BioGRID) [PMID 34079125]; LDLRAD1 (IntAct/BioGRID) [PMID 32296183]; LIME1 (IntAct/BioGRID) [PMID 32296183]; LMNA (BioGRID) [PMID 24623722]; MEOX1 (IntAct/BioGRID) [PMID 32296183]; MEOX2 (BioGRID) [PMID 32296183]; MOV10 (BioGRID) [PMID 22658674]; MYO5B (IntAct/BioGRID) [PMID 25416956, 32296183].
BNIP2 interacts with MYO6 (IntAct/BioGRID) [PMID 29467281]; NCBP1 (BioGRID) [PMID 7478990]; NXF1 (BioGRID) [PMID 22658674]; OTX2 (IntAct/BioGRID) [PMID 32296183]; PEX12 (IntAct/BioGRID) [PMID 32296183]; PLEKHO1 (IntAct/BioGRID) [PMID 32296183]; PLK1 (BioGRID) [PMID 25659891]; PRR5 (HPRD) [PMID 12944407]; RAB11A (BioGRID) [PMID 34079125, 37232246]; RAB25 (BioGRID) [PMID 37232246]; RAB3B (BioGRID) [PMID 34079125]; RAB5A (BioGRID) [PMID 34079125]; RASGRP4 (IntAct/BioGRID) [PMID 32296183]; SEC61B (BioGRID) [PMID 34079125]; SFT2D2 (IntAct/BioGRID) [PMID 32296183]; SIN3A (IntAct/BioGRID) [PMID 32296183]; SLC35E3 (IntAct/BioGRID) [PMID 32296183]; SLC39A9 (IntAct/BioGRID) [PMID 32296183]; SLC7A14 (IntAct/BioGRID) [PMID 32296183]; STX7 (BioGRID) [PMID 34079125]; SYT1 (IntAct/BioGRID) [PMID 32296183]; SYT2 (IntAct/BioGRID) [PMID 32296183]; TMEM237 (IntAct/BioGRID) [PMID 32296183]; TMPRSS2 (IntAct/BioGRID) [PMID 32296183]; TMX2 (IntAct/BioGRID) [PMID 32296183].
BNIP2 interacts with UPK1B (BioGRID) [PMID 25416956]; YIF1A (IntAct/BioGRID) [PMID 32296183].
BNIP2 is in a complex with ARHGAP8 (CORUM) [PMID 12944407].